# dentate gyrus development

Organism: Mus musculus
Source: Gene Ontology annotations
Aspect: biological process
Evidence codes: IEA electronic annotation; IEP expression pattern; IGI genetic interaction; IMP mutant phenotype; ISO sequence orthology

The process whose specific outcome is the progression of the dentate gyrus over time, from its formation to the mature structure. The dentate gyrus is one of two interlocking gyri of the hippocampus. It contains granule cells, which project to the pyramidal cells and interneurons of the CA3 region of the ammon gyrus.

Genes annotated directly (32):
- Vps13b (vacuolar protein sorting 13B): acts upstream of or within, IMP PMID:37573958
- Emx2 (empty spiracles homeobox 2): acts upstream of or within, IMP (results in development of dentate gyrus) PMID:10729342
- Fbxo41 (F-box protein 41): acts upstream of or within, IMP PMID:35372812
- Neurod1 (neurogenic differentiation 1): acts upstream of or within, IGI with Neurod6 PMID:10804213 | involved in, IMP PMID:10398678; IMP PMID:10639171
- Pomgnt1 (protein O-linked mannose beta 1,2-N-acetylglucosaminyltransferase): acts upstream of or within, IMP PMID:21970971
- Neurod6 (neurogenic differentiation 6): acts upstream of or within, IGI with Neurod1 PMID:10804213
- Drd1 (dopamine receptor D1): acts upstream of or within, IMP PMID:17360497
- Large1 (LARGE xylosyl- and glucuronyltransferase 1): acts upstream of or within, IMP PMID:21970971
- Pianp (PILR alpha associated neural protein): acts upstream of or within, IMP PMID:31511635
- Fxr2 (FMR1 autosomal homolog 2): involved in, IMP PMID:21658585; IEA
- Bcas2 (BCAS2 pre-mRNA processing factor): acts upstream of or within, IMP PMID:27713508
- Scn2a (sodium channel, voltage-gated, type II, alpha): acts upstream of or within, IGI with Kcnq2 PMID:16464983
- Lef1 (lymphoid enhancer binding factor 1): acts upstream of or within, IMP PMID:10631168
- Fxr1 (FMR1 autosomal homolog 1): involved in, IMP PMID:28204491; IEA
- Mdk (midkine): involved in, IEP PMID:10096022
- Bloc1s6 (biogenesis of lysosomal organelles complex-1, subunit 6, pallidin): acts upstream of or within, IMP PMID:30498428 | involved in, IMP PMID:30498428
- Smo (smoothened, frizzled class receptor): acts upstream of or within, IMP (occurs in dentate gyrus) PMID:18297065
- Atat1 (alpha tubulin acetyltransferase 1): acts upstream of or within, IMP PMID:23720746
- Kcnq2 (potassium voltage-gated channel, subfamily Q, member 2): acts upstream of or within, IGI with Scn2a PMID:16464983
- Reln (reelin): involved in, ISO
- Kif3a (kinesin family member 3A): acts upstream of or within, IMP (occurs in dentate gyrus) PMID:18297065
- Nr2e1 (nuclear receptor subfamily 2, group E, member 1): acts upstream of or within, IMP (results in development of dentate gyrus) PMID:12527005; IMP (results in development of dentate gyrus) PMID:17953618
- Fezf2 (Fez family zinc finger 2): acts upstream of or within, IMP (results in development of dentate gyrus) PMID:16971467
- Prox1 (prospero homeobox 1): involved in, IMP PMID:20808958
- Tuba1a (tubulin, alpha 1A): involved in, IMP PMID:21041996
- Csf1r (colony stimulating factor 1 receptor): involved in, ISO
- Lmx1a (LIM homeobox transcription factor 1 alpha): acts upstream of or within, IMP (results in development of dentate gyrus) PMID:1638738
- Sct (secretin): acts upstream of or within, IMP (results in development of dentate gyrus) PMID:21159798
- Btg2 (BTG anti-proliferation factor 2): acts upstream of or within, IMP (results in development of dentate gyrus granule cell layer) PMID:20020054
- Tmem108 (transmembrane protein 108): involved in, IMP PMID:28096412
- Pomt2 (protein-O-mannosyltransferase 2): acts upstream of or within, IMP PMID:21970971
- Pten (phosphatase and tensin homolog): involved in, IMP PMID:17706614

Identifier: GO:0021542
Parent terms: is a animal gross anatomical part developmental process; part of hippocampus development
